Organism: Drosophila melanogaster
Source: FlyBase gene groups

Members (5):
Nhe1, Nha1, Nhe3, Nha2, Nhe2

Gene group: Slc9 family of sodium/proton exchangers (SLC9)
Identifier: FBgg0000677
Parent terms: subgroup of Transmembrane carrier proteins (SLC)
